Regulator: mmu-miR-668-3p
Species: Mus musculus
Database: RegNetwork

Targets (187):
4930517O19Rik, AA986860, Abca7, Abraxas2, Acot7, Add1, Ahsg, Aif1, Ak4, Amph, Appl1, Arhgap26, Arhgef40, Arhgef5, Arsb, As3mt, Asphd1, Atad2b, Atp1b3, Atp2b1, AU040320, Barhl2, Basp1, BC031353, Bdkrb2,
Bpifb9a, Brms1l, Camk2g, Carmil3, Ccl22, Ccn2, Cdc42bpb, Cfap20, Chchd5, Chd4, Chp2, Cimap1c, Cnot4, Col2a1, Cracr2b, Creb3l2, Csf1, Ctdnep1, Ctnnb1, Defb1, Dhx16, Dlc1, Dlk1, Dnajb2, Dpt,
Drc5, Dst, Elf2, Elp3, Exo5, Eya3, Fam117a, Fam20b, Fancd2, Fat3, Flnc, Fnta, Fos, Foxa2, Gjd2, Glmp, Gnao1, Gpam, Gpbp1, Gpx6, Gss, Gucy1b1, H3f3b, Hace1, Haus6,
Hnrnpa1, Hnrnpk, Hoxd13, Hsph1, Id4, Igsf9, Inhbe, Ints13, Ip6k2, Ippk, Itpkb, Jagn1, Kbtbd4, Kcnc1, Kcnmb4, Kctd21, Kdm3a, Krtap3-3, L3hypdh, Lingo2, Lrrc27, Lsm14b, Magee2, Marchf6, Matr3,
Med12l, Mif4gd, Mospd1, Mpdu1, Msra, Ncoa4, Negr1, Neurog2, Nfib, Notch2, Nova2, Oat, Osbpl11, Osgin1, P4ha2, Pan2, Pced1a, Pdgfrb, Pdia3, Pdzd11, Peg12, Pfkm, Phf20l1, Pkp4, Pold4,
Polr1a, Ppp1r12c, Pramel17, Prkar1a, Proser2, Prr3, Psmd3, Psrc1, Ptchd1, Rad50, Rasgef1c, Rbm22, Rgs14, Rnasek, Rnf225, Rnf5, Rrp12, Rsrp1, Samtor, Sanbr, Scarb2, Scg5, Sema3g, Sh3gl2, Shroom2,
Slc16a6, Slc20a2, Slc39a8, Slc41a3, Slc9a1, Smim14, Smim45, Spesp1, St8sia3, Strbp, Stum, Stx1a, Syt15, Tcf21, Tent4a, Tk2, Tlk2, Tmed8, Tmem101, Tmem82, Tnfaip8l2, Tnrc6b, Tpd52, Trib1, Tubgcp4,
Tusc2, Usp48, Vapb, Vps41, Wap, Xpo7, Ypel2, Zbtb34, Zfp219, Zfp281, Zfp523, Zfp652
